Transcription factor: ZNF277 (zinc finger protein 277)
Species: Homo sapiens
Database: ChEA3 tissue library, upper GI
Content: genes co-expressed with the factor in samples of this tissue

Co-expressed genes (300):
CDHR3, RP11-340E6.1, KIF27, HYDIN, PTRH1, CFAP91, NEK5, DNAH12, DYNLT5, LRRIQ1, DNAH10, EFHC1, DNAAF1, CFAP43, TTC34, ADGB, CAPS, OR4F13P, SLC16A6P1, CFAP57, AKAP9, DYNC2H1, HOGA1, CFAP47, CDHR4,
TMEM190, AK7, NPM1P52, CIB4, RP1, RP11-481N16.1, TMEM174, SERAC1, RP11-175P19.2, RP11-608O8.2, RNASE4, NPHP1, HSPE1P25, ODF2L, CFAP73, CTD-2272G21.2, C4BPA, RSPH10B, RPL19P18, WEE2, ZNF859P, TSNAXIP1, RP11-21M7.2, BEST4, RPSAP9,
ZBBX, NTAN1P2, KATNBL1P6, DNAH7, AADAC, DYNC2I1, PDCL3P4, RP11-318G8.2, AC026348.1, RPL29P2, CFAP210, DTHD1, DRC3, VWA3A, RP11-175B9.2, IDSP1, DRD2, VWA3B, CD164L2, PRSS30P, ASXL2, CFAP44, CFAP70, TMEM231, VNN1,
DNAI1, AGR3, WASHC2EP, CCDC17, TOGARAM2, CFAP251, VN1R1, CCDC162P, DCDC1, DLEC1, RP11-392E22.9, CCDC157, C1orf141, CLXN, TTC23L, FXYD3, ALMS1P1, DRC12, LDLRAD1, ERMAP, CIB1, HNF1B, AADACL2, DNAI4, CEP290,
ANKRD36, SRSF4, DNAH9, PSENEN, MAT1A, LRRC71, CFAP263, DENND6B, ARMC3, MSTO2P, IFT38, WDR86, C4orf33, RP11-229A12.2, DNAH3, CFAP157, RP11-569D9.5, ANKRD66, CFAP65, CIMAP1B, RP11-313J2.1, CTD-3131K8.1, GAS2L2, TTC29, STYXL2,
SELPLG, RFX2, CFAP100, MAPK15, FTH1P5, OR4A14P, RPL15P21, CD38, SRD5A3, RGPD2, IK, ZNF621, RGS22, CES1, RSPH4A, DIO1, OTUD1, TEX9, RGS9, SH3GL3, C16orf46, DNAH5, CCDC181, SLC27A2, MAP9,
DPY30, FDXR, TMEM191B, LRRC10B, IDS, RITA1, CCDC180, RP11-74C1.2, SNED1, TLCD2, RASGEF1B, BBOF1, XX-CR54.1, TTLL6, TTLL5, PUS1, CFAP221, DNAH6, RP11-798K23.5, NHLRC4, KIAA2012, TRIM37, DGCR5, EFCAB6, ARGFXP2,
CLN8, CECR7, TSGA10, RP11-234B24.5, FAM169A, SPAG17, POU4F1, CDNF, EPB41L4B, TECRL, SUMO1P4, CTC-559E9.2, PHB1P18, SPAG6, APOBEC3G, SPEF2, ANKRD20A8P, RP11-629B11.4, RP5-824H1.1, RP11-390F4.2, HSP90AB4P, FAM47E, CUBN, AK9, LRRC74B,
IFT57, RP3-507I15.1, TRMT13, CES4A, IL19, PYROXD1, RP11-391L3.5, HSP90AA6P, CCDC78, ZNF765, INSYN1, CIMIP2A, NEK10, BEND2, CCDC32, CH17-472G23.2, RP11-1012A1.4, ZNF66, NACAP5, RPS23P10, RPS10P5, CFAP36, G6PC3, CEP43, STX2,
VENTXP4, KNG1, SPATA6, FOXI3, ERLEC1, HSD17B6, CCDC146, CCDC197, PCDHB7, TCL1B, CROCCP2, RPL18P11, BCAS4, FAM86JP, RP1-290I10.2, RAB6C-AS1, RPL7L1P3, RP11-433P17.1, FHAD1, NME5, PALM3, LRRC7, GCSAM, WI2-1896O14.1, PRRX2,
NEK11, SLC7A2, LDHAL6CP, VIPR2, CHST6, ZNF419, AUNIP, ZNF543, TTC21A, SNRPCP9, AL928654.7, DRP2, SCIMP, TGFBR3L, CCDC191, OR7E21P, SPAG16, DYNLT3, RP3-449O17.1, ZNF226, ANKK1, TTBK2, TRAPPC8, SLC24A4, IFT70A,
USP43, CCDC81, TUBGCP5, TMEM191C, FABP7, TIPE1, BLK, AC004953.1, ODAD1, NDUFB4P11, OR10AE1P, METTL2A, TARDBP, DHRS7B, GOLGA6L9, SNTN, PKIB, LRRC37A, USP50, RP11-568K15.1, TMED2, ENPP5, ZNF506, THSD1, TMEM232
